Organism: Homo sapiens
Source: miEAA, miRPathDB GO Biological process mature

microRNAs (25):
hsa-let-7a-5p, hsa-let-7b-5p, hsa-miR-103a-3p, hsa-miR-107, hsa-miR-130b-3p, hsa-miR-148a-3p, hsa-miR-148b-3p, hsa-miR-152-3p, hsa-miR-15a-5p, hsa-miR-15b-5p, hsa-miR-195-5p, hsa-miR-19a-3p, hsa-miR-21-5p, hsa-miR-29a-3p, hsa-miR-31-3p, hsa-miR-325, hsa-miR-3616-3p, hsa-miR-424-5p, hsa-miR-484, hsa-miR-497-5p, hsa-miR-582-5p, hsa-miR-628-3p, hsa-miR-652-3p, hsa-miR-6838-5p, hsa-miR-99a-5p

microRNA set: small RNA loading onto RISC
